# achondroplasia

Organism: Rattus norvegicus
Source: Alliance of Genome Resources disease annotations
Evidence codes: IEA electronic annotation

An osteochondrodysplasia that is characterized by short stature caused by rhizomelic shortening of the limbs, characteristic facies with frontal bossing and midface hypoplasia, exaggerated lumbar lordosis, limitation of elbow extension, genu varum, and trident hand and that has material basis in heterozygous mutation in the fibroblast growth factor receptor-3 gene (FGFR3) on chromosome 4p16.3. Achondroplasia results in dwarfism due to the abnormal ossification of cartilage in the long bone.

Associated genes (6):
- Acan (aggrecan): implicated via orthology, IEA based on Acan (Mmu)
- Fgfr3 (fibroblast growth factor receptor 3): implicated via orthology, IEA based on FGFR3 (Hsa); IEA based on FGFR3 (Hsa), Fgfr3 (Mmu)
- Nppc (natriuretic peptide C): implicated via orthology, IEA based on Nppc (Mmu)
- Npr2 (natriuretic peptide receptor 2): implicated via orthology, IEA based on Npr2 (Mmu)
- Pthlh (parathyroid hormone-like hormone): implicated via orthology, IEA based on Pthlh (Mmu)
- Spred2 (sprouty-related, EVH1 domain containing 2): implicated via orthology, IEA based on Spred2 (Mmu)

Further genes annotated to more specific terms (5):
- Hspg2 (heparan sulfate proteoglycan 2)
- Comp (cartilage oligomeric matrix protein)
- Col2a1 (collagen type II alpha 1 chain)
- Trip11 (thyroid hormone receptor interactor 11)
- Slc26a2 (solute carrier family 26 member 2)

Identifier: DOID:4480
Synonyms: ACH; achondroplasias; achondroplastic physique; chondrodystrophia; osteosclerosis congenita; skeleton-skin-brain syndrome
Parent terms: is a osteochondrodysplasia; is a Dwarfism
Child terms with annotated genes: pseudoachondroplasia (1); achondrogenesis type IA (1); achondrogenesis type IB (1); achondrogenesis type II (1); SADDAN (1); thanatophoric dysplasia (3)
